# Methylation Pathways

Organism: Homo sapiens
Source: miEAA, miRPathDB WikiPathways mature

microRNAs (3):
hsa-miR-1297, hsa-miR-21-3p, hsa-miR-4465
